GO term: negative regulation of striated muscle cell apoptotic process
Species: Macaca mulatta
Database: Gene Ontology annotations
Description: Any process that decreases the rate or extent of striated muscle cell apoptotic process, a form of programmed cell death induced by external or internal signals that trigger the activity of proteolytic caspases whose actions dismantle a striated muscle cell and result in its death.
Identifier: GO:0010664
Synonyms: down regulation of striated muscle cell apoptosis; down-regulation of striated muscle cell apoptosis; downregulation of striated muscle cell apoptosis
Parent terms: is a negative regulation of muscle cell apoptotic process; is a regulation of striated muscle cell apoptotic process
Regulates: negatively regulates striated muscle cell apoptotic process
Child terms with annotated genes: negative regulation of cardiac muscle cell apoptotic process (9)
Aspect: biological process
Evidence codes: IBA biological aspect of ancestor; IEA electronic annotation

Genes annotated directly (2):
- BAG3 (BAG cochaperone 3): involved in, IBA; IEA
- NOL3 (nucleolar protein 3): involved in, IEA

Further genes annotated to more specific terms (8):
- GATA4 (GATA binding protein 4)
- ADRB2 (adrenoceptor beta 2)
- ATP5IF1 (ATP synthase inhibitory factor subunit 1)
- PPP1R10 (protein phosphatase 1 regulatory subunit 10)
- GPR35 (G protein-coupled receptor 35)
- HAND2 (heart and neural crest derivatives expressed 2)
- MDK (midkine)
- NKX2-5 (NK2 homeobox 5)
